# viral process

Organism: Homo sapiens
Source: Gene Ontology annotations
Aspect: biological process
Evidence codes: IEA electronic annotation; IMP mutant phenotype; TAS traceable author statement

A multi-organism process in which a virus is a participant. The other participant is the host. Includes infection of a host cell, replication of the viral genome, and assembly of progeny virus particles. In some cases the viral genetic material may integrate into the host genome and only subsequently, under particular circumstances, 'complete' its life cycle.

Genes annotated directly (7):
- CALCOCO2 (calcium binding and coiled-coil domain 2): involved in, TAS PMID:7540613
- CCL1 (C-C motif chemokine ligand 1): involved in, TAS PMID:9417093
- HCFC2 (host cell factor C2): involved in, TAS PMID:10196288
- PARD6A (par-6 family cell polarity regulator alpha): involved in, TAS PMID:9482110
- RAN (RAN, member RAS oncogene family): involved in, TAS
- RCC1 (regulator of chromosome condensation 1): involved in, TAS
- TP53 (tumor protein p53): involved in, IMP PMID:22574148

Genes annotated directly: involved in, IEA (10):
ERVK-24, ERVK-6, ERVK-21, ERVK-5, ERVK-10, ERVK-8, ERVK-7, ERVK-9, HERVK_113, ERVK-19

Further genes annotated to more specific terms (190):
ACE2, AGTR1, APOE, ARL8B, AVP, AVPR1B, AXL, BICD1, BSG, CANX, CAV1, CAV2, CBL, CCL2, CCNT2, CCR5, CD209, CD4, CD55, CD81, CHMP1A, CHMP1B, CHMP2A, CHMP2B, CHMP3,
CHMP4A, CHMP4B, CHMP4BP1, CHMP4C, CHMP5, CHMP6, CHMP7, CLDN1, CLDN6, CLDN9, CLEC4G, CLEC4M, CLEC5A, CR2, CREB3, CSDE1, CSNK1A1, CTBP1, CTBP2, CTSB, CTSL, CXCR4, CXCR6, DAG1, DDB1,
DDX6, DEK, DENR, DHX9, DPP4, EDEM2, EIF2AK4, EIF2D, EIF3A, EIF3B, EIF3D, EIF3F, EIF3G, EIF3L, EPS15, FURIN, FUT8, GALNT1, GAS6, GPR15, GRK2, GSK3A, GSK3B, GTF2B, HAVCR1,
HCFC1, HSP90AB1, HYAL2, ICAM1, ILF3, INSR, IRF7, ITCH, ITGAV, ITGB3, JPT2, JUN, KPNA2, KPNA6, LAMTOR5, LIG4, LRP1, LRP4, LRRC15, LRSAM1, MAN1B1, MAN2A1, MCTS1, MGAT1, MGAT2,
MGAT4A, MGAT4B, MGAT4C, MGAT5, MOGS, MON1B, MVB12A, MVB12B, MYH10, MYH9, NECTIN1, NECTIN2, NECTIN3, NECTIN4, NEDD4, NFIA, NMT2, NPC1, NRP1, PARP10, PARP16, PARP9, PC, PCBP1, PCBP2,
PCBP3, PCSK5, PDCD6IP, PHB1, PIKFYVE, PLSCR1, PPIA, PPID, PRMT1, PTBP1, PVR, RAB1A, RAB1B, RAB1C, RAB43, RAB7A, RNASEK, SHFL, SIGLEC1, SIVA1, SLAMF1, SLC20A2, SLC3A2, SLC6A19, SLC7A1,
SMARCB1, SMPD1, SPCS1, SPCS3, SRC, SSB, ST3GAL1, ST3GAL2, ST3GAL3, ST3GAL4, ST6GAL1, ST6GALNAC2, ST6GALNAC3, ST6GALNAC4, TBC1D20, TMPRSS2, TPCN1, TPCN2, TSG101, TYRO3, USF1, USF2, USP6NL, VAMP8, VAPA,
VAPB, VCP, VLDLR, VPS28, VPS37A, VPS37B, VPS37C, VPS37D, VPS4A, VPS4B, WWP1, WWP2, XPR1, ZNF502, ZNF639

Identifier: GO:0016032
Synonyms: virus process
Parent terms: is a biological_process
Child terms with annotated genes: viral latency (5); establishment of viral latency (2); latent virus replication (3); release from viral latency (3); viral life cycle (136); virion assembly (36); viral genome packaging (2); virus maturation (2); viral release from host cell (26); viral genome replication (16); viral gene expression (52); viral translation (15); viral protein processing (31); viral transcription (6); membrane fusion involved in viral entry into host cell (3); viral budding (25); transport of virus (5); IRES-dependent viral translational initiation (11); viral translational frameshifting (1); viral translational termination-reinitiation (5)
